MP_INCREASED_BROWN_ADIPOSE_TISSUE_AMOUNT
Mus musculus, MSigDB 2026.2.Mm, Mammalian Phenotype Ontology

increased amount of the thermogenic form of adipose tissue that is composed of brown adipocytes

Exact source: MP:0000005

Members (39):
Pnpla2, Kdm3a, Ryr1, Lcn2, Bbs1, Myog, C3, Grm1, Npy6r, Acot11, Mrap2, Lep, Ucp1, Opa3, a, Gpr45, Cdkn1b, Cacna1s, Brs3, Ankrd26, Kl, Sim1, Adipor1, Cebpa, Foxc2,
Hdc, Gnas, Nos3, Lepr, Hrh1, Cav1, Lipe, Gpr68, Bscl2, Cdkn1a, Prlh, Camkk2, Gh, Fgf21
